GO term: positive regulation of telomerase catalytic core complex assembly
Species: Bos taurus
Database: Gene Ontology annotations
Description: Any process that activates or increases the frequency, rate or extent of telomerase catalytic core complex assembly.
Identifier: GO:1904884
Synonyms: positive regulation of telomerase catalytic core complex formation; up regulation of telomerase catalytic core complex assembly; up regulation of telomerase catalytic core complex formation; up-regulation of telomerase catalytic core complex assembly; up-regulation of telomerase catalytic core complex formation; upregulation of telomerase catalytic core complex assembly
Parent terms: is a positive regulation of protein-containing complex assembly; is a regulation of telomerase catalytic core complex assembly
Regulates: positively regulates telomerase catalytic core complex assembly
Aspect: biological process
Evidence codes: IEA electronic annotation

Genes annotated directly (1):
- ATR (ATR serine/threonine kinase): involved in, IEA
